GO term: postsynaptic endocytic zone membrane
Species: Mus musculus
Database: Gene Ontology annotations
Description: The region of the postsynaptic membrane that is part of the postsynaptic endocytic zone. This region of membrane is associated with stable clathrin puncta.
Identifier: GO:0098844
Parent terms: is a synaptic membrane; part of postsynaptic membrane; part of postsynaptic endocytic zone
Aspect: cellular component
Evidence codes: ISO sequence orthology

Genes annotated directly (2):
- Dnm3 (dynamin 3): is active in, ISO
- Rab5a (RAB5A, member RAS oncogene family): is active in, ISO
